Gene set: mmu-miR-127-3p
Species: Mus musculus
Database: Enrichr library miRTarBase 2017
Set type: experimentally supported targets of a microRNA
Resource: http://mirtarbase.mbc.nctu.edu.tw/

Genes (10):
- Acat1 (acetyl-Coenzyme A acetyltransferase 1)
- Bcl6 (B cell leukemia/lymphoma 6)
- FCGR1A
- Ghdc (GH3 domain containing)
- Gpi1 (glucose-6-phosphate isomerase 1)
- Polr3k (polymerase (RNA) III (DNA directed) polypeptide K)
- Rtl1 (retrotransposon Gaglike 1)
- Spc24 (SPC24, NDC80 kinetochore complex component, homolog (S. cerevisiae))
- Tspan13 (tetraspanin 13)
- Utp6 (UTP6 small subunit processome component)
